# TG(18:4(6Z,9Z,12Z,15Z)/20:3(5Z,8Z,11Z)/20:4(8Z,11Z,14Z,17Z))

Organism: Homo sapiens
Source: Harmonizome dataset HMDB Metabolites of Enzymes
Set type: metabolite
Association: protein-metabolite associations by manual literature curation
Measurement: association by literature curation

Genes (34):
- P4HB (prolyl 4-hydroxylase subunit beta)
- PLB1 (phospholipase B1)
- MOGAT1 (monoacylglycerol O-acyltransferase 1)
- LIPF (lipase F, gastric type)
- LIPC (lipase C, hepatic type)
- CES1 (carboxylesterase 1)
- MTTP (microsomal triglyceride transfer protein)
- CD36 (CD36 molecule (CD36 blood group))
- PNLIP (pancreatic lipase)
- PNPLA4 (patatin like domain 4, phospholipase and triacylglycerol lipase)
- APOA4 (apolipoprotein A4)
- SLC27A1 (solute carrier family 27 member 1)
- PNLIPRP2 (pancreatic lipase related protein 2 (gene/pseudogene))
- MOGAT2 (monoacylglycerol O-acyltransferase 2)
- LIPG (lipase G, endothelial type)
- LIPA (lipase A, lysosomal acid type)
- MGLL (monoglyceride lipase)
- PNPLA3 (patatin like domain 3, 1-acylglycerol-3-phosphate O-acyltransferase)
- APOA1 (apolipoprotein A1)
- CPT2 (carnitine palmitoyltransferase 2)
- DGAT2 (diacylglycerol O-acyltransferase 2)
- APOA5 (apolipoprotein A5)
- PNLIPRP1 (pancreatic lipase related protein 1)
- CEL (carboxyl ester lipase)
- LIPE (lipase E, hormone sensitive type)
- LPL (lipoprotein lipase)
- CPT1A (carnitine palmitoyltransferase 1A)
- MOGAT3 (monoacylglycerol O-acyltransferase 3)
- APOB (apolipoprotein B)
- APOE (apolipoprotein E)
- CPT1B (carnitine palmitoyltransferase 1B)
- DGAT1 (diacylglycerol O-acyltransferase 1)
- APOC3 (apolipoprotein C3)
- CETP (cholesteryl ester transfer protein)

Link: http://www.hmdb.ca/metabolites/HMDB55430
